Diseases associated with N-glycosylation of proteins
Homo sapiens, Harmonizome dataset Reactome Pathways 2024

Link: https://reactome.org/PathwayBrowser/#/R-HSA-3781860
Set type: pathway
Association: protein-pathway associations from curated pathways
Measurement: association by literature curation

Genes (20):
B4GALT1, ALG3, MPDU1, CTSA, RFT1, ALG9, ALG14, MGAT2, NEU1, GLB1, MOGS, ALG13, ALG6, ALG8, ALG1, ALG11, ALG12, MAN1B1, DPAGT1, ALG2
